OMIM Gene-Disease Associations
Organism: Homo sapiens
Source: Harmonizome
Disease- or phenotype-causing gene mutations for heritable human diseases or phenotypes curated from biomedical publications

## warfarin sensitivity
Genes: CYP2C9

## cardiomyopathy, dilated, 1s
Genes: MYH7

## {spondyloarthropathy, susceptibility to, 2}
Genes: SPDA2

## niemann-pick disease, type a
OMIM mapping confirmed by DO. [SN]. (Human Disease Ontology, DOID_14504)
Genes: SMPD1

## pulmonary venoocclusive disease 2
Genes: EIF2AK4

## bronchiectasis with or without elevated sweat chloride 3
Genes: SCNN1G

## [colostrum secretion, variation in]
Genes: ABCC11

## ?ptosis, congenital
Genes: ZFHX4

## ?retinal dystrophy with inner retinal dysfunction and ganglion cell abnormalities
Genes: ITM2B

## leukemia, acute myelomonocytic
Genes: MLLT11

## mental retardation, autosomal dominant 14
Genes: ARID1A

## spinocerebellar ataxia, autosomal recessive 14
Genes: SPTBN2

## deafness, digenic gjb2/gjb6
Genes: GJB6

## hyperfibrinolysis, familial, due to increased release of plat
Genes: PLAT

## mental retardation, x-linked 99
Genes: USP9X

## myoclonus, familial cortical
Genes: NOL3

## ectodermal dysplasia 10b, hypohidrotic/hair/tooth type, autosomal recessive
Genes: EDAR

## {gastric cancer risk after h. pylori infection}
Genes: IL1B, IL1RN

## ?renal hypodysplasia/aplasia 2
Genes: FGF20

## [blood group, raph]
Genes: CD151

## {hodgkin lymphoma, susceptibility to}
Genes: KLHDC8B

## porencephaly 1
Genes: COL4A1

## biliary cirrhosis, primary, 4
Genes: PBC4

## {psoriatic arthritis, susceptibility to}
Genes: LTA, NOD2

## {autism susceptibility, x-linked 4}
Genes: PTCHD1

## {thyrotoxic periodic paralysis, susceptibility to, 2}
Genes: KCNJ18

## myopathy, areflexia, respiratory distress, and dysphagia, early-onset, mild variant
Genes: MEGF10

## {bone marrow failure, telomere-related, 1}
Genes: TERT

## spastic paraplegia 29, autosomal dominant
Genes: SPG29

## x inactivation, familial skewed, 2
Genes: SXI2

